GO term: tricellular tight junction assembly
Species: Rattus norvegicus
Database: Gene Ontology annotations
Description: The aggregation, arrangement and bonding together of a set of components to form a tricellular tight junction.
Identifier: GO:1904274
Synonyms: tricellular tight junction formation
Parent terms: is a tight junction assembly
Aspect: biological process
Evidence codes: IBA biological aspect of ancestor; IEA electronic annotation; ISO sequence orthology

Genes annotated directly (2):
- Ildr1 (immunoglobulin-like domain containing receptor 1): involved in, IEA; ISO
- Lsr (lipolysis stimulated lipoprotein receptor): involved in, IBA; IEA; ISO
